Organism: Homo sapiens
Source: Harmonizome dataset DisGeNET Gene-Disease Associations
Set type: disease
Association: gene-disease associations curated from genetic association studies
Measurement: genetic association by data aggregation from genome-wide association and other genetic association studies

Genes (9):
CASK, CCND1, CDH1, CSF3, CTNNB1, EGF, IL10, SERPINA1, VIM

Gene set: Papillary Cystic Tumor
Link: https://www.disgenet.org/browser/0/1/0/C0334357
